GOMF_POTASSIUM_CHANNEL_INHIBITOR_ACTIVITY
Mus musculus, MSigDB 2026.2.Mm, GO molecular function

potassium channel inhibitor activity

Exact source: GO:0019870

Members (17):
- Cav1 (caveolin 1, caveolae protein)
- Cav3 (caveolin 3)
- Ensa (endosulfine alpha)
- Kcna5 (potassium voltage-gated channel, shaker-related subfamily, member 5)
- Kcne4 (potassium voltage-gated channel, Isk-related subfamily, gene 4)
- Kcnk2 (potassium channel, subfamily K, member 2)
- Nedd4 (neural precursor cell expressed, developmentally down-regulated 4)
- Nedd4l (neural precursor cell expressed, developmentally down-regulated gene 4-like)
- Oxsr1 (oxidative-stress responsive 1)
- Prkaca (protein kinase, cAMP dependent, catalytic, alpha)
- Prkacb (protein kinase, cAMP dependent, catalytic, beta)
- Stk39 (serine/threonine kinase 39)
- Wnk1 (WNK lysine deficient protein kinase 1)
- Wnk2 (WNK lysine deficient protein kinase 2)
- Wnk3 (WNK lysine deficient protein kinase 3)
- Wnk4 (WNK lysine deficient protein kinase 4)
- Wwp2 (WW domain containing E3 ubiquitin protein ligase 2)
